# NCIH929_HAEMATOPOIETIC_AND_LYMPHOID_TISSUE

Organism: Homo sapiens
Source: Harmonizome dataset CCLE Cell Line Proteomics
Set type: cell line
Association: gene-cell line associations by differential expression of genes across cell lines
Measurement: protein expression by mass spectrometry

Plasma Cell Myeloma cell line (Cancer Cell Line Encyclopedia)

Genes (359):
CMC2, IRF2, STARD13, PPP1CA, PPHLN1, ATP5F1B, WASH2P, CSRP1, RFC3, WDR59, PRC1, MGME1, IQGAP3, KIF13A, BCL2L1, PHF5A, SNCB, COQ8B, LZTS1, RMDN1, COG8, MIER1, RBM34, SPATS2L, MTPAP,
PNO1, NRGN, LUM, SERPINB5, NUB1, MYO1E, NEBL, MIS12, SLC9A6, SNRPA1, STAT5B, DDX39A, CCNY, DNAJC17, RGL2, HSPA12A, TMEM223, METTL17, SRBD1, RPUSD4, INTS11, NRG1, SLC4A7, NUDT5, DNAJC15,
FAM110A, MRPS23, FAM20B, STK17B, RAD50, ITGA7, SFXN2, CBARP, CENPB, ARPC1A, ZC3H13, TAF10, FOXK2, NUP93, DPY19L1, ARHGAP29, RAPH1, APLF, VARS1, SERPINB6, TMED9, PLAUR, CCT7, PROSER2, ATF7,
CLDN7, KRT73, ATG7, SRCAP, OSBPL5, RHOF, HNRNPU, BAG4, THOC3, PALM2AKAP2, MOXD1, ARV1, KIF1C, CCDC82, DHRS7B, AZF1, MRPL51, ANXA6, CNBP, IFT122, SLC2A8, DYNLL2, DHX57, CDC42, S100A11,
FBRS, RBSN, COX16, HNRNPH1, ACTR2, MVP, G3BP1, MAPK1, DOCK9, LEPROT, RPSA, TRIR, GLB1, DHX32, OCRL, ACAD11, PRR12, NCEH1, HSP90B1, CADPS, RBM4, PPIL1, LCP2, ARMC10, LAMP1,
RPL36AL, ERGIC2, HPS3, LAPTM4B, ZC2HC1A, SH3BP5L, AFF1, SAP18, ARFGAP3, SMYD5, EIF4E2, TAF4, CLIC1, CHAF1B, CAND1, ACTA2, CREBBP, NDUFAF2, ABHD17A, NDUFV2, BIRC5, C12orf43, EHD2, CCNC, CHMP5,
GSK3B, KXD1, DDX50, GMPS, LIMD2, TGFBRAP1, SHROOM2, TSPAN1, FBP1, AGFG2, PIGK, GET3, TMEM258, GSTK1, ART4, LMNB2, PPP1R13L, MTARC2, ATP5MC2, CSTA, LLGL1, TPR, SCCPDH, LLPH, EIF3G,
SLC35C1, EXD2, SRSF2, MYH9, GPN3, RABGGTB, EED, COMMD7, TRABD, ARID4A, PSMA2, HSP90AA1, CYB5R2, EEF1A1P5, NUCLEOLIN, FAM221A, EPB41L1, KLC2, KHSRP, NANS, TRIM38, USF2, CRTC1, ASNSD1, EIF2S1,
USP13, ZNF655, GPX7, PDZD11, SPINT2, PNKD, EPS8, HNRNPC, VAPA, INSL3, POLR3C, NT5DC3, ITGA5, LRATD2, SH3PXD2B, GDAP1, ZFPL1, PRKDC, CCDC50, DNTTIP1, MCU, HSPA5, FKRP, GRB7, AP3S1,
EIPR1, NAP1L1, PSMC2, CEP83, DDR1, PCDHB8, C5orf24, NDUFB8, WARS1, MRPS26, BHLHE40, FKBP4, CRYBG3, SLC43A2, JADE3, CYB5B, STK39, CAPZA1, POGLUT3, PEX19, SON, TRA2A, MORF4L1, UFM1, VAMP8,
WDR55, BANP, PASK, EIF4A2, EIF2AK4, PHLPP1, QPRT, ALG1, CTSH, UBLCP1, HSPB8, GRN, SCN11A, CLUH, LTB4R2, ENSA, FKBP7, ZNF114, BAIAP2, STMN1, CALM2, ZFYVE1, XPC, VPS4B, RBFOX2,
MOGS, IREB2, MYO5C, DNM2, GALC, ARHGAP42, EIF1AX, BCR, ACVR1, TANGO2, PLEC, ALDH7A1, NOL6, KLF16, PHC1, CCDC59, PSMB6, COPA, CHMP2A, METAP1D, SHTN1, DNAJC21, GAS6, SGF29, PHF10,
SLC27A1, SYNC, NHERF1, NECTIN2, SLC9A1, SNRNP27, BUD13, MRPL30, IST1, MPHOSPH10, NEDD4, CDK13, TRMT1, PPIP5K1, LPGAT1, CDIPT, PAPOLG, U2AF1, MTF2, SORBS1, VIM, IDE, TOMM5, MPP3, NOP56,
PATJ, MOV10, FABP5, SIN3B, TAOK2, JPH2, ALDH3A1, S100A10, ARL14EP, TM9SF3, A2M, HMGA2, EXOSC3, GBA2, LIMA1, CROT, NQO1, CLPB, MLF2, ERCC6, VEGFA, SYPL1, UBE2N, ZGPAT, PELI3,
CRK, C15orf40, ACOX3, ATP8B1, ATP2C1, DDX42, VPS72, ZCCHC3, ACOX1

Link: https://depmap.org/portal/cell_line/NCIH929_HAEMATOPOIETIC_AND_LYMPHOID_TISSUE
